Organism: Homo sapiens
Source: Alliance of Genome Resources disease annotations
Evidence codes: IAGP association of genotype and phenotype; IEA electronic annotation

Associated genes (1):
- GNAT2 (G protein subunit alpha transducin 2): implicated, IAGP | implicated via orthology, IEA based on Gnat2 (Mmu)

Disease: achromatopsia 4
An achromatopsia that has material basis in homozygous or compound heterozygous mutation in the GNAT2 gene on chromosome 1p13.
Identifier: DOID:0110010
Synonyms: ACHM4; GNAT2-RELATED CONDITION; GNAT2-RELATED DISORDERS
Parent terms: is a achromatopsia; is a Hereditary Eye Diseases
